# mesenchymal cell development

Organism: Homo sapiens
Source: miEAA, miRPathDB GO Biological process mature

microRNAs (23):
- hsa-miR-214-3p
- hsa-miR-200b-3p
- hsa-miR-200c-3p
- hsa-miR-1294
- hsa-miR-4782-3p
- hsa-miR-206
- hsa-miR-451a
- hsa-miR-34a-5p
- hsa-miR-9-3p
- hsa-miR-365a-3p
- hsa-miR-153-3p
- hsa-miR-9-5p
- hsa-miR-199a-5p
- hsa-miR-1-3p
- hsa-miR-33b-5p
- hsa-miR-145-5p
- hsa-miR-181a-5p
- hsa-miR-204-5p
- hsa-miR-222-3p
- hsa-miR-494-3p
- hsa-miR-16-1-3p
- hsa-miR-218-5p
- hsa-miR-138-5p
